cholesterol biosynthetic process
Homo sapiens, Harmonizome dataset GO Biological Process Annotations 2025

The chemical reactions and pathways resulting in the formation of cholesterol, cholest-5-en-3 beta-ol, the principal sterol of vertebrates and the precursor of many steroids, including bile acids and steroid hormones. (Gene Ontology, GO_0006695)

Link: http://amigo.geneontology.org/amigo/term/GO:0006695
Set type: biological process
Association: gene-biological process associations from curated gene annotations
Measurement: association by literature curation

Genes (26):
- ACAA2 (acetyl-CoA acyltransferase 2)
- ACLY (ATP citrate lyase)
- ARV1 (ARV1 fatty acid homeostasis modulator)
- CES1 (carboxylesterase 1)
- CYP51A1 (cytochrome P450 family 51 subfamily A member 1)
- DHCR24 (24-dehydrocholesterol reductase)
- DHCR7 (7-dehydrocholesterol reductase)
- FDFT1 (farnesyl-diphosphate farnesyltransferase 1)
- HMGCR (3-hydroxy-3-methylglutaryl-CoA reductase)
- HMGCS1 (3-hydroxy-3-methylglutaryl-CoA synthase 1)
- HSD17B7 (hydroxysteroid 17-beta dehydrogenase 7)
- INSIG1 (insulin induced gene 1)
- INSIG2 (insulin induced gene 2)
- LBR (lamin B receptor)
- LMBR1 (limb development membrane protein 1)
- MSMO1 (methylsterol monooxygenase 1)
- MVD (mevalonate diphosphate decarboxylase)
- MVK (mevalonate kinase)
- NPC1L1 (NPC1 like intracellular cholesterol transporter 1)
- NSDHL (NAD(P) dependent 3-beta-hydroxysteroid dehydrogenase NSDHL)
- PLPP6 (phospholipid phosphatase 6)
- PMVK (phosphomevalonate kinase)
- SC5D (sterol-C5-desaturase)
- SH3D19 (SH3 domain containing 19)
- TM7SF2 (transmembrane 7 superfamily member 2)
- UBL4A (ubiquitin like 4A)
